Disease: intracranial vasospasm
Species: Rattus norvegicus
Database: Alliance of Genome Resources disease annotations
Description: Constriction of arteries in the SKULL due to sudden, sharp, and often persistent smooth muscle contraction in blood vessels. Intracranial vasospasm results in reduced vessel lumen caliber, restricted blood flow to the brain, and BRAIN ISCHEMIA that may lead to hypoxic-ischemic brain injury (HYPOXIA-ISCHEMIA, BRAIN).
Identifier: DOID:13100
Synonyms: cerebral angiospasm; cerebral angiospasms; Cerebral Artery Spasm; Cerebral Artery Spasms; Cerebral Vasospasm; Cerebral Vasospasms
Parent terms: is a cerebrovascular disease
Evidence codes: IEA electronic annotation; IEP expression pattern; IMP mutant phenotype

Associated genes (4):
- Ccl2 (C-C motif chemokine ligand 2): marker, IEP PMID:19401162
- Hmox1 (heme oxygenase 1): implicated, IMP PMID:19686725 | implicated via orthology, IEA based on HMOX1 (Hsa)
- Ryr1 (ryanodine receptor 1): implicated via orthology, IEA based on RYR1 (Hsa)
- Tnc (tenascin C): marker via orthology, IEA based on TNC (Hsa)
